Organism: Macaca mulatta
Source: Gene Ontology annotations
Aspect: biological process
Evidence codes: IBA biological aspect of ancestor; IEA electronic annotation

Genes annotated directly (2):
- IL13RA1 (interleukin 13 receptor subunit alpha 1): involved in, IEA; IBA
- SDK2 (sidekick cell adhesion molecule 2): involved in, IBA

Genes annotated directly: involved in, IEA (5):
- IL4R (interleukin 4 receptor)
- IL13RA2 (interleukin 13 receptor subunit alpha 2)
- JAK1 (Janus kinase 1)
- STAT6 (signal transducer and activator of transcription 6)
- IL13 (interleukin 13)

GO term: interleukin-13-mediated signaling pathway
The series of molecular signals initiated by interleukin-13 binding to its receptor on the surface of a target cell, and ending with the regulation of a downstream cellular process, e.g. transcription.
Identifier: GO:0035772
Synonyms: IL-13-mediated signaling pathway; interleukin-13-mediated signalling pathway
Parent terms: is a cytokine-mediated signaling pathway; part of cellular response to interleukin-13
